Autosomal dominant Charcot-Marie-Tooth disease type 2 due to KIF5A mutation
Homo sapiens, Orphanet rare diseases and associated genes

A rare form of axonal peripheral sensorimotor neuropathy characterized by classical CMT2 signs and symptoms (progressive weakness and atrophy of distal limb muscles, mild sensory deficits of position, vibration and pain/temperature, pes cavus, and symmetrically absent or reduced muscle and sensory action potentials with relatively preserved nerve conduction velocities in neurophysiological studies) as well as pyramidal tract involvement (spasticity, hyperreflexia). Spasticity and pain may be the presenting symptoms.

Identifier: ORPHA:324611
Parent terms: is a Autosomal dominant Charcot-Marie-Tooth disease type 2

Associated genes (1):
- KIF5A (kinesin family member 5A): disease-causing germline mutation(s), PMID:21623771
